# Spinal Muscular Atrophies of Childhood

Organism: Homo sapiens
Source: DisGeNET, all sources
Class: Disease or Syndrome

Score 0.3 or more (3):
- SMN1 (survival of motor neuron 1, telomeric)
- SMN2 (survival of motor neuron 2, centromeric)
- DYNC1H1 (dynein cytoplasmic 1 heavy chain 1)

Score below 0.1, mostly text-mined (3):
NAIP, UBA1, SCO2

UMLS: C0700595
